Set: Abnormal Vestibular Saccule Morphology MP:0006089
Species: Mus musculus
Database: Enrichr library MGI Mammalian Phenotype Level 4 2024
Set type: genes associated with a phenotype
Resource: http://www.informatics.jax.org/

Genes (25):
- Otog (otogelin)
- Fgf3 (fibroblast growth factor 3)
- Sox2 (SRY (sex determining region Y)-box 2)
- Atp2b2 (ATPase, Ca++ transporting, plasma membrane 2)
- Cachd1 (cache domain containing 1)
- Lmx1a (LIM homeobox transcription factor 1 alpha)
- Hes5 (hes family bHLH transcription factor 5)
- Hmx3 (H6 homeobox 3)
- Oc90 (otoconin 90)
- Kit (Kit proto-oncogene receptor tyrosine kinase)
- Phex (phosphate regulating endopeptidase homolog, X-linked)
- Tmprss3 (transmembrane protease, serine 3)
- Otx1 (orthodenticle homeobox 1)
- Tbx10 (T-box 10)
- Mctp1 (multiple C2 domains, transmembrane 1)
- Pax3 (paired box 3)
- Eya1 (EYA transcriptional coactivator and phosphatase 1)
- Pcdh15 (protocadherin 15)
- Kcnq1 (potassium voltage-gated channel, subfamily Q, member 1)
- Slc26a4 (solute carrier family 26, member 4)
- Hes1 (hes family bHLH transcription factor 1)
- Pax2 (paired box 2)
- Six1 (sine oculis-related homeobox 1)
- Dlx5 (distal-less homeobox 5)
- Mitf (melanogenesis associated transcription factor)
